Organism: Homo sapiens
Source: Enrichr library GO Biological Process 2026
Set type: genes annotated to a Gene Ontology biological process
Resource: http://www.geneontology.org/

Genes (13):
HLA-E, HLA-C, SH2D1B, HLA-B, RASGRP4, HLA-G, B2M, LEP, KLRB1, PIK3R6, HLA-F, HLA-A, NCR1

Set: Regulation of Natural Killer Cell Mediated Immunity (GO:0002715)
